sarcomere organization (GO:0045214)
Danio rerio, FishEnrichr library GO Biological Process GeneRIF

Set type: genes linked to the term through PubMed papers that mention both

Genes (12):
- dmd (dystrophin)
- erbb2 (erb-b2 receptor tyrosine kinase 2)
- hs3st1l1 (heparan sulfate (glucosamine) 3-O-sulfotransferase 1-like1)
- hspb1 (heat shock protein family B (small) member 1)
- mybpc1 (myosin binding protein C1)
- myo18aa (myosin XVIIIAa)
- myom3 (myomesin 3)
- smyd1a (SET and MYND domain containing 1a)
- smyd1b (SET and MYND domain containing 1b)
- smyhc1 (slow myosin heavy chain 1)
- tfpi2 (tissue factor pathway inhibitor 2)
- ttn.2 (titin, tandem duplicate 2)
